Gene set: Motion Sickness
Species: Homo sapiens
Database: Enrichr library DisGeNET
Set type: genes associated with a disease
Resource: https://www.disgenet.org

Genes (19):
SDK1, POU6F2, CPNE4, GPD2, LRP1B, HOXD3, NLGN1, LINC01243, CNR2, CELF2, MAP2K5, PDZRN4, PRDM16, ST18, HOXB3, LINC00924, CNR1, LINC01241, AUTS2
